Organism: Rattus norvegicus
Source: Gene Ontology annotations
Aspect: biological process
Evidence codes: IEP expression pattern

Genes annotated directly (1):
- Il12a (interleukin 12A): involved in, IEP PMID:12668156

Further genes annotated to more specific terms (1):
Fga

GO term: response to granulocyte colony-stimulating factor
Any process that results in a change in state or activity of a cell or an organism (in terms of movement, secretion, enzyme production, gene expression, etc.) as a result of a granulocyte colony-stimulating factor stimulus.
Identifier: GO:1990638
Synonyms: response to G-CSF
Parent terms: is a response to cytokine
Child terms with annotated genes: cellular response to granulocyte colony-stimulating factor (1)
